Organism: Homo sapiens
Source: ChEA3, Enrichr query co-occurrence library
Content: the 300 genes that most often appear with the factor in gene lists submitted for enrichment analysis

Co-occurring genes (298):
TNFAIP3, EGR1, FOS, BHLHE40, CDKN1A, AURKB, DUSP5, ATF3, DUSP6, ETS1, KLF4, THBS1, SGK1, HOOK2, CXCR4, IRF1, PTGS2, SOCS3, JUN, CXCL10, KLF6, MYC, PXDN, NCOA3, BIRC3,
CD44, ICAM1, DUSP12, DDIT4, EGR2, NFKBIZ, PHLDA1, TRIB1, IL1B, IER3, BTG2, DLEC1, NFKBIA, SERPINE1, NR4A2, STAT1, BCL6, ABCA1, IL7R, CCL2, TGFBI, RGS2, FOSL2, GADD45B, ID2,
PMAIP1, MAF, TINAGL1, ARID5B, JUNB, ADM, PLAUR, DUSP4, RUNX1, PTGER4, CITED2, ZFP36, CXCL8, PLAU, ZFP36L1, CCND2, EMP1, MAFB, HBEGF, ZEB2, SMIM29, IGFBP3, VCAN, HMOX1, GBP2,
LONP1, VEGFA, EPAS1, CD83, RUNX2, PDE4B, PLK2, SMAD7, IL6, NFIL3, AHNAK, SLC7A11, CCN2, MAP3K8, BCL3, CEBPB, ANXA1, DDR2, FN1, EDN1, ARL4C, IRF8, NELL2, CD274, CD74,
LRIG1, CXCL2, INHBA, BTG1, TGM2, PTP4A3, GDF15, GATA3, MEF2C, NIBAN1, RORA, ETS2, FASN, SERPINB8, ELL2, SOX4, SLC2A3, RHOB, ADAM19, CYP1B1, GATD3, LEF1, CEBPD, CXXC1, SRGN,
GADD45A, VIM, NDRG1, ERRFI1, CCL5, SLAMF7, TXNIP, RGS1, UPP1, ISG20, IFIT3, TENT5C, LGALS3, NABP1, TNFRSF1B, JAG1, SOCS1, PFKFB3, PMEPA1, DPP4, ST8SIA4, MAFF, NR4A1, CNTN1, SAMD9L,
CCN1, NRP1, CCND1, SERPINE2, CDK6, SULF2, MXD1, PLPPR3, FYN, IFIT2, TNFAIP2, TNC, SMAD3, NT5E, IRF4, CXCL1, AHR, ANXA2, TGFBR2, MARCKS, LIF, C3, RND3, IFITM1, FGFR1,
NAMPT, SLC38A1, STAT4, FOSL1, TNFSF10, CTSC, NFKB1, ADRB2, BCL2, PIK3R1, ID3, KLF2, HIF1A, GEM, DUSP10, FOSB, ZC3H12A, CSRNP1, S1PR1, FBXO32, SLC7A5, CTSS, TCF7L2, HHAT, CPA4,
PDPK1, BMP2, TBX3, LAPTM5, MCL1, DUSP2, MTSS1, SDC4, SPRY1, FGL2, EGFR, RGS16, HOOK1, ADAMTS1, IL6ST, COL1A1, WNT5A, CD55, STAT3, IL1R1, ALOX5AP, MLF2, ARRDC3, EPHA2, SOX9,
KIT, CHST11, IFITM3, TENT5A, NR4A3, IFI44, PTPRE, MMP9, LYN, NEDD9, MT2A, CD36, PPP1R15A, EBF1, ID1, RUNX3, ENC1, OAS2, VDR, CAV1, ITGA6, MYOF, GPR183, SLC40A1, IRS2,
NR3C1, CSF1, COL4A1, RSAD2, SPRY4, IFIH1, MGLL, EFNA2, FST, DAB2, CEMIP2, VSIG2, FYB1, TRAF3, LOXL2, HIVEP2, FOXP1, PLEK, RGCC, NFIA, EGR3, KLF5, CDKN2B, MYB, F2R,
TNFAIP6, S100A10, LITAF, SLC2A1, PTPRC, CD9, COL5A1, DPYSL2, S100A6, MRTFA, VCAM1, CASP1, FLI1, RASGRP1, ANTXR2, ITGA5, S100A4, KCNJ2, SAMSN1, CA2, KLF9, BCL2L11, CHEK2

Transcription factor: PRDM1 (PR/SET domain 1)
